# DNA-3'-diphospho-5'-guanosine diphosphatase activity

Organism: Danio rerio
Source: Gene Ontology annotations
Aspect: molecular function
Evidence codes: IEA electronic annotation; ISS sequence or structural similarity

Catalysis of the reaction: a 3'-end 2'-deoxyribonucleotide-3'-diphospho-5'-guanosine-DNA + H2O = a 3'-end 2'-deoxyribonucleotide 3'-phosphate-DNA + GMP + 2 H+.

Genes annotated directly (1):
- aptx (aprataxin): enables, IEA; ISS

Identifier: GO:0120108
Synonyms: DNA-3'pp5'G guanylate hydrolase
Parent terms: is a pyrophosphatase activity
